PMC8350598-NIHMS1728503-supplement-Table S3.xlsx-Upregulated By SMAD4-Gene Symbol SMAD4
Homo sapiens, Enrichr library Rummagene transcription factors

Study: PMC8350598
Set type: gene sets mined from supplementary tables of open-access papers
Resource: https://rummagene.com/

Genes (136):
- ADAM19 (ADAM metallopeptidase domain 19)
- ADAMTS15 (ADAM metallopeptidase with thrombospondin type 1 motif 15)
- ADAMTS6 (ADAM metallopeptidase with thrombospondin type 1 motif 6)
- ALKBH3 (alkB homolog 3, alpha-ketoglutarate dependent dioxygenase)
- AMIGO2 (adhesion molecule with Ig like domain 2)
- ANGPTL4 (angiopoietin like 4)
- ANKRD10 (ankyrin repeat domain 10)
- ANPEP (alanyl aminopeptidase, membrane)
- ANTXR2 (ANTXR cell adhesion molecule 2)
- ARRDC4 (arrestin domain containing 4)
- ARSI (arylsulfatase family member I)
- BHLHE40 (basic helix-loop-helix family member e40)
- BMP1 (bone morphogenetic protein 1)
- CALB1 (calbindin 1)
- CCN2 (cellular communication network factor 2)
- CDCP1 (CUB domain containing protein 1)
- CDK14 (cyclin dependent kinase 14)
- CDKN1A (cyclin dependent kinase inhibitor 1A)
- CEP170 (centrosomal protein 170)
- CGB1 (chorionic gonadotropin subunit beta 1)
- CGB2 (chorionic gonadotropin subunit beta 2)
- CGB3 (chorionic gonadotropin subunit beta 3)
- CGB5 (chorionic gonadotropin subunit beta 5)
- CGB7 (chorionic gonadotropin subunit beta 7)
- CGB8 (chorionic gonadotropin subunit beta 8)
- CLTB (clathrin light chain B)
- COL1A1 (collagen type I alpha 1 chain)
- COL5A1 (collagen type V alpha 1 chain)
- CST6 (cystatin E/M)
- CYP4F11 (cytochrome P450 family 4 subfamily F member 11)
- CYP4F12 (cytochrome P450 family 4 subfamily F member 12)
- CYP4F2 (cytochrome P450 family 4 subfamily F member 2)
- CYP4F3 (cytochrome P450 family 4 subfamily F member 3)
- DCLK1 (doublecortin like kinase 1)
- DLX2 (distal-less homeobox 2)
- DSEL (dermatan sulfate epimerase like)
- ESAM (endothelial cell adhesion molecule)
- ESM1 (endothelial cell specific molecule 1)
- ETS2 (ETS proto-oncogene 2, transcription factor)
- ETV1 (ETS variant transcription factor 1)
- FAM221A (family with sequence similarity 221 member A)
- FERMT1 (FERM domain containing kindlin 1)
- FGF2 (fibroblast growth factor 2)
- FGFR1 (fibroblast growth factor receptor 1)
- FLNC (filamin C)
- FLRT2 (fibronectin leucine rich transmembrane protein 2)
- FRMD6 (FERM domain containing 6)
- G0S2 (G0/G1 switch 2)
- GATA2 (GATA binding protein 2)
- GDPD3 (glycerophosphodiester phosphodiesterase domain containing 3)
- GEM (GTP binding protein overexpressed in skeletal muscle)
- HMOX1 (heme oxygenase 1)
- HTR1D (5-hydroxytryptamine receptor 1D)
- ID1 (inhibitor of DNA binding 1)
- ID2 (inhibitor of DNA binding 2)
- ID3 (inhibitor of DNA binding 3)
- IFI44L (interferon induced protein 44 like)
- IGFBP7 (insulin like growth factor binding protein 7)
- IL1A (interleukin 1 alpha)
- ITGA2 (integrin subunit alpha 2)
- ITGA5 (integrin subunit alpha 5)
- ITGB2 (integrin subunit beta 2)
- JAG1 (jagged canonical Notch ligand 1)
- JUNB (JunB proto-oncogene, AP-1 transcription factor subunit)
- KBTBD11 (kelch repeat and BTB domain containing 11)
- KCNA7 (potassium voltage-gated channel subfamily A member 7)
- KIAA1549L (KIAA1549 like)
- KLHL13 (kelch like family member 13)
- LBH (LBH regulator of Wnt signaling pathway)
- LHB (luteinizing hormone subunit beta)
- LPCAT2 (lysophosphatidylcholine acyltransferase 2)
- LRRC8C (leucine rich repeat containing 8 VRAC subunit C)
- LTBP2 (latent transforming growth factor beta binding protein 2)
- MAT1A (methionine adenosyltransferase 1A)
- MBOAT2 (membrane bound glycerophospholipid O-acyltransferase 2)
- MFAP2 (microfibril associated protein 2)
- MYO10 (myosin X)
- NCF2 (neutrophil cytosolic factor 2)
- NEDD9 (neural precursor cell expressed, developmentally down-regulated 9)
- NEK7 (NIMA related kinase 7)
- NIPAL4 (NIPA like domain containing 4)
- NKAIN4 (sodium/potassium transporting ATPase interacting 4)
- NRP2 (neuropilin 2)
- NT5E (5'-nucleotidase ecto)
- NTF4 (neurotrophin 4)
- OSTM1 (osteoclastogenesis associated transmembrane protein 1)
- PDE4B (phosphodiesterase 4B)
- PDGFA (platelet derived growth factor subunit A)
- PHLDB1 (pleckstrin homology like domain family B member 1)
- PITPNC1 (phosphatidylinositol transfer protein cytoplasmic 1)
- PLAU (plasminogen activator, urokinase)
- PLTP (phospholipid transfer protein)
- PLXNA2 (plexin A2)
- PLXND1 (plexin D1)
- PMEPA1 (prostate transmembrane protein, androgen induced 1)
- PODXL (podocalyxin like)
- PRDM8 (PR/SET domain 8)
- PRKCG (protein kinase C gamma)
- PTHLH (parathyroid hormone like hormone)
- RBP1 (retinol binding protein 1)
- RHOBTB3 (Rho related BTB domain containing 3)
- RHOD (ras homolog family member D)
- RNF128 (ring finger protein 128)
- RTKN2 (rhotekin 2)
- SACK1A (scaffolding CK1 anchoring protein A)
- SAMD13 (sterile alpha motif domain containing 13)
- SEMA7A (semaphorin 7A (JohnMiltonHagen blood group))
- SERPINA1 (serpin family A member 1)
- SERPINA5 (serpin family A member 5)
- SERPINE1 (serpin family E member 1)
- SFRP1 (secreted frizzled related protein 1)
- SGK1 (serum/glucocorticoid regulated kinase 1)
- SHC3 (SHC adaptor protein 3)
- SIM2 (SIM bHLH transcription factor 2)
- SKIL (SKI like proto-oncogene)
- SLC26A2 (solute carrier family 26 member 2)
- SLC6A8 (solute carrier family 6 member 8)
- SMAD4 (SMAD family member 4)
- SMAD7 (SMAD family member 7)
- SPHK1 (sphingosine kinase 1)
- SRGN (serglycin)
- TCEAL1 (transcription elongation factor A like 1)
- TGFBI (transforming growth factor beta induced)
- TGM2 (transglutaminase 2)
- THBS1 (thrombospondin 1)
- TMEM158 (transmembrane protein 158)
- TSPAN5 (tetraspanin 5)
- TUBA4A (tubulin alpha 4a)
- TXNIP (thioredoxin interacting protein)
- UACA (uveal autoantigen with coiled-coil domains and ankyrin repeats)
- VMA21 (vacuolar ATPase assembly factor VMA21)
- WNT10A (Wnt family member 10A)
- WNT11 (Wnt family member 11)
- XYLT1 (xylosyltransferase 1)
- ZNF185 (zinc finger protein 185 with LIM domain)
- ZNF365 (zinc finger protein 365)
